# negative regulation of monocyte differentiation

Organism: Rattus norvegicus
Source: Gene Ontology annotations
Aspect: biological process
Evidence codes: IEA electronic annotation; ISO sequence orthology; ISS sequence or structural similarity

Any process that stops, prevents, or reduces the frequency, rate or extent of monocyte differentiation.

Genes annotated directly (5):
- Myc (MYC proto-oncogene, bHLH transcription factor): involved in, ISS; ISO
- Inpp5d (inositol polyphosphate-5-phosphatase D): acts upstream of or within, ISO
- Zbtb46 (zinc finger and BTB domain containing 46): acts upstream of or within, ISO
- Cdk6 (cyclin-dependent kinase 6): involved in, IEA; ISO
- Gpr68 (G protein-coupled receptor 68): acts upstream of or within, ISO

Genes annotated directly: involved in, ISO (4):
- Apcs (amyloid P component, serum)
- Hoxa7 (homeobox A7)
- Mir125b2 (microRNA 125b-2)
- Mir125b1 (microRNA 125b-1)

Identifier: GO:0045656
Synonyms: down regulation of monocyte differentiation; down-regulation of monocyte differentiation; downregulation of monocyte differentiation
Parent terms: is a negative regulation of myeloid leukocyte differentiation; is a regulation of monocyte differentiation
Regulates: negatively regulates monocyte differentiation
